# tRNA 5-taurinomethyluridine synthase activity

Organism: Xenopus tropicalis
Source: Gene Ontology annotations
Aspect: molecular function
Evidence codes: IBA biological aspect of ancestor

Catalysis of the reaction: 5,10-methylenetetrahydrofolate + taurine + GTP + H2O + uridine34 in tRNA + A = 7,8-dihydrofolate + GDP + phosphate + 5-taurinomethyluridine34 in tRNA + H+ + AH2.

Genes annotated directly (1):
- mto1 (mitochondrial tRNA translation optimization 1): contributes to, IBA

Identifier: GO:0160236
Parent terms: is a transferase activity; is a catalytic activity, acting on a tRNA
